Organism: Rattus norvegicus
Source: NetPath, Enrichment Map gene sets
Note: members projected from human orthologs

Genes (7):
Akt1 Ar Creb1 Hdac1 Hspb1 Pik3r1 Ptk2

Pathway: AndrogenReceptor
